GO0031224 intrinsic to membrane
Mus musculus, miEAA, miRWalk GO mature

microRNAs (7):
mmu-miR-34b-5p mmu-miR-124-3p mmu-miR-9-5p mmu-miR-135b-5p mmu-miR-324-3p mmu-miR-15a-5p mmu-miR-149-5p
